NADH dehydrogenase activity
Aspergillus nidulans FGSC A4, Gene Ontology annotations

Catalysis of the reaction: NADH + H+ + acceptor = NAD+ + reduced acceptor.

Identifier: GO:0003954
Parent terms: is a oxidoreductase activity, acting on NAD(P)H
Child terms with annotated genes: NADH dehydrogenase (ubiquinone) activity (14); NADH dehydrogenase (quinone) (non-electrogenic) activity (1)
Aspect: molecular function
Evidence codes: IBA biological aspect of ancestor; IEA electronic annotation; ISS sequence or structural similarity

Genes annotated directly (7):
- ANIA_01094 (NADH-ubiquinone reductase (H(+)-translocating) ndiF): enables, IEA
- ANIA_07500 (NADH-ubiquinone reductase (H(+)-translocating) ndeA): enables, IEA
- ANIA_05703 (NuoI/complex I 23 kDa subunit family protein): contributes to, IBA
- ANIA_10660 (putative pyridine nucleotide-disulfide oxidoreductase): enables, IEA
- ANID_20007 (NADH-ubiquinone oxidoreductase subunit 1): contributes to, IBA
- cbr1: enables, IEA; ISS
- ANID_20008 (NADH-ubiquinone oxidoreductase subunit 4): contributes to, IBA

Further genes annotated to more specific terms (12):
- ANIA_02414 (protein ndiD)
- ANIA_04288 (putative NADH-ubiquinone oxidoreductase, subunit G)
- ANIA_04297 (NuoB/complex I 20 kDa subunit family protein)
- ANIA_05629 (NADH-quinone oxidoreductase subunit ndiA)
- ANIA_06077 (complex I 24 kDa subunit family protein)
- ANIA_10229 (complex I 30 kDa subunit family protein)
- ANIA_11251 (NuoB/complex I 20 kDa subunit family protein)
- ANID_20000 (NADH-ubiquinone oxidoreductase subunit 4L)
- ANID_20001 (NADH-ubiquinone oxidoreductase subunit 5)
- ANID_20002 (NADH-ubiquinone oxidoreductase subunit 2)
- ANID_20011 (NADH-ubiquinone oxidoreductase subunit 6)
- ANID_20018 (NADH-ubiquinone oxidoreductase subunit 3)
